# Acute flaccid paralysis

Organism: Homo sapiens
Source: DisGeNET, all sources
Class: Sign or Symptom

Score below 0.1, mostly text-mined (10):
CHN1 NR4A3 ARSA DES HSPB1 HSPB2 MPV17 PSAP PLA2G6 HSPB3

UMLS: C3697716
